Gene group: Ch-oh steroid dehydrogenases (SD)
Species: Drosophila melanogaster
Database: FlyBase gene groups
Identifier: FBgg0000925
Parent terms: subgroup of Ch-oh oxidoreductases, nad or nadp as acceptor (OXRNAD)

Members (11):
- Antdh (Antennal dehydrogenase)
- CG10962 (uncharacterized protein)
- CG3301 (uncharacterized protein)
- CG40485 (uncharacterized protein)
- CG40486 (uncharacterized protein)
- CG7724 (uncharacterized protein)
- CG8757 (uncharacterized protein)
- CG9150 (uncharacterized protein)
- CG9360 (uncharacterized protein)
- Mfe2 (peroxisomal Multifunctional enzyme type 2)
- scu (scully)
